# Classical plasma cell, Uterus

Organism: Homo sapiens
Source: CellMarker 2.0
Tissue: Uterus
Condition: normal

Marker genes (2):
- CD38 (CD38 molecule): experiment (PMID 35069565)
- SDC1 (syndecan 1): experiment (PMID 35069565)

Cell Ontology: CL:0000786
Papers: Whole-Tissue Deconvolution and scRNAseq Analysis Identify Altered Endometrial Cellular Compositions and Functionality Associated With Endometriosis. Frontiers in immunology 2022 (PMID 35069565)
